Compounds and their targets, DrugCentral
Organism: Musca domestica

atropine: Nicotinic acetylcholine receptor alpha 5 subunit (nAChRalpha5; pKi 4.49; ion channel)
carbaryl: Acetylcholinesterase (Ache; pIC50 6.7; enzyme)
cytisine: Nicotinic acetylcholine receptor alpha 5 subunit (nAChRalpha5; pKi 5.91; ion channel)
lindane: Gamma-aminobutyric acid receptor subunit beta (Rdl; pIC50 7.96; ion channel)
nicotine: Nicotinic acetylcholine receptor alpha 5 subunit (nAChRalpha5; pKi 5.61; ion channel)
trimetaphan: Nicotinic acetylcholine receptor alpha 5 subunit (nAChRalpha5; pKi 5.56; ion channel)
tubocurarine: Nicotinic acetylcholine receptor alpha 5 subunit (nAChRalpha5; pKi 5.73; ion channel)
